# collagen trimer

Organism: Rattus norvegicus
Source: Gene Ontology annotations
Aspect: cellular component
Evidence codes: IEA electronic annotation; ISO sequence orthology

A protein complex consisting of three collagen chains assembled into a left-handed triple helix. These trimers typically assemble into higher order structures.

Genes annotated directly (3):
- Col1a1 (collagen type I alpha 1 chain): part of, IEA; ISO
- Col10a1 (collagen type X alpha 1 chain): part of, IEA; ISO
- Lox (lysyl oxidase): part of, IEA; ISO

Genes annotated directly: part of, IEA (7):
- Col4a1 (collagen type IV alpha 1 chain)
- Col4a2 (collagen type IV alpha 2 chain)
- Col4a5 (collagen type IV alpha 5 chain)
- Col6a2 (collagen type VI alpha 2 chain)
- Col4a3 (collagen type IV alpha 3 chain)
- Col4a4 (collagen type IV alpha 4 chain)
- Col4a6 (collagen type IV alpha 6 chain)

Genes annotated directly: part of, ISO (8):
- Col1a2 (collagen type I alpha 2 chain)
- Col6a3 (collagen type VI alpha 3 chain)
- Col11a2 (collagen type XI alpha 2 chain)
- Col5a1 (collagen type V alpha 1 chain)
- Col5a2 (collagen type V alpha 2 chain)
- Col2a1 (collagen type II alpha 1 chain)
- Col11a1 (collagen type XI alpha 1 chain)
- Col3a1 (collagen type III alpha 1 chain)

Further genes annotated to more specific terms (26):
Col12a1 Col14a1 Col15a1 Col16a1 Col17a1 Col18a1 Col19a1 Col20a1 Col22a1 Col23a1 Col24a1 Col27a1 Col28a1 Col5a3 Col6a1 Col6a4 Col6a5 Col6a6 Col7a1 Col8a1 Col9a1 Col9a2 Col9a3 Dcn Emid1
Lum

Identifier: GO:0005581
Parent terms: is a protein-containing complex
Child terms with annotated genes: fibrillar collagen trimer (12); FACIT collagen trimer (8); transmembrane collagen trimer (2); network-forming collagen trimer (8); multiplexin collagen trimer (2); von-Willerbrand-factor-A-domain-rich collagen trimer (8); collagen type XIX trimer (1)
